Organism: Rattus norvegicus
Source: miEAA, GO Annotations indirect mature

microRNAs (1):
- rno-miR-30e-5p

microRNA set: epinephrine binding (GO:0051379)
